Organism: Homo sapiens
Source: ChEA3 tissue library, all tissues
Content: genes co-expressed with the factor in samples of this tissue

Co-expressed genes (300):
NDRG2, DLG4, KCNJ9, FAIM2, ASPNAT, PLEKHB1, MTSS2, TPPP, GABBR1, NRXN2, CADM3, PDZD4, BRSK1, PHYHIP, NCDN, LYNX1, MAPK8IP1, PACSIN1, SLC22A17, HCN2, DNAJB2, PSD, GPRC5B, DNM1, LGI3,
CPLX2, SLC17A7, GRIN1, KIF5A, ABCA2, GNAO1, MTURN, SYN1, GDI1, FBXL16, B3GAT1, SPTBN4, ATP1A3, PNMA8B, ADGRB2, STX1B, PAQR6, TMEM151B, NCS1, SCAMP5, TUBB4A, CAMK2A, SNCB, SEPTIN5, KIF1A,
SLC25A23, TEF, MAP1A, PRKAR1B, GABRD, SYNGR1, MAPRE3, KCNQ2, HPCAL4, CALM3, MAPK8IP2, SLC8A2, SLC12A5, KCNJ10, SYN2, CEND1, CPLX1, CLIP3, FAM163B, CA11, CAMK2B, PPP2R2C, SNPH, SNAP25, RP5-1187M17.10,
NPTXR, AGAP2, EPB41L1, ADAM11, GAS7, SYP, STXBP1, VAMP2, NDRG4, LMTK3, DAAM2, APLP1, RUNDC3A, ATP1A2, CASKIN1, CADM4, RPH3A, RIMS3, SLC6A17, TMEM59L, CERS1, STMN3, RAB6B, IDS, KCNC1,
ATP2B2, ATP1B2, FAM168A, RAB3A, JPH3, KIAA0513, KNDC1, FAM131B, ARHGEF25, SEPTIN4, CLSTN3, KCNH3, PTGDS, TOM1L2, BSN, KCNT1, DIRAS1, MAP3K10, ADORA1, PCDHGC3, CLIP2, CHRM1, SULT4A1, ARHGEF4, VSNL1,
KCNJ4, PPFIA4, APBB1, NGEF, OLFM1, PALM, ACAP3, IQSEC3, SNAP91, RAPGEF4, CAMKK2, SLC1A2, CRTC1, NRGN, MBP, MAPT, AQP4, AK5, HPCA, SLC6A7, RAP1GAP, CTIF, NYAP1, DIRAS2, CNTNAP1,
CHN1, PPFIA3, CPNE6, SLC6A1, PKD1, ARNT2, KCNA2, TLE5, PIP5K1C, ABR, CABP1, SCD5, ATN1, PHF24, NFIX, MAPK8IP3, WBP2, NXPH3, SCN4B, SRCIN1, CHD5, KIF3C, PCDHGC5, DDN, IGSF8,
GFAP, ADGRL1, UNC13A, SCN2B, TOLLIP, ZCCHC24, SCN1B, ITPK1, NAPB, KCNC3, DLGAP1, UNC5A, SV2B, PIANP, IQSEC2, NACC2, KCNIP3, GRIN2C, CARNS1, ATP2B3, RASGRF1, PRRT2, TMEM151A, CAMTA2, CALM1,
PPP3R1, DNAJC6, IL17D, CDK5R2, SPTAN1, KLC2, KCTD2, JPH4, CCK, MAPK4, AIFM3, PITPNM3, GIT1, LMTK1, BCL2L2, GDF1, PSD2, FGF1, PPP2R5B, DYNLL2, CSPG5, ENHO, OLIG1, LRRC4B, SYT1,
ADCYAP1R1, TNK2, PRRT1, CACNG7, SV2A, ZER1, PI4KA, STX1A, SOX8, DOCK3, HAPLN4, KCNS1, FBXO2, ZNF358, YWHAG, FBXO41, DLGAP3, OGDHL, DTNA, TMEM235, DAB2IP, SYT11, TTBK1, AGAP3, MCF2L,
NLGN2, CORO2B, CHST1, MEGF8, YWHAH, ZBTB47, DGKZ, OLFM2, CBLN3, MT3, SPOCK2, SEPTIN3, NPTX1, PRKCZ, APBA2, COBL, MAP4, ADCY1, GALNT17, GPR37L1, RALGDS, PCSK1N, CAMK2N1, PLXNB3, TMOD2,
PDE2A, SYNPR, AC255361.1, MGAT5B, CTNND2, CDK18, SPRYD3, BRSK2, BAALC, RUSC2, CBX7, ITM2C, SHISA4, RBFOX1, GABARAPL1, RNF187, DCTN1, NFASC, TP53INP2, PLEKHM2, TSPAN7, PACS2, ZBTB4, ANKRD24, SPARCL1

Transcription factor: THRA (thyroid hormone receptor alpha)
